Pathway: AKT phosphorylates targets in the nucleus
Species: Rattus norvegicus
Database: Reactome, Enrichment Map gene sets
Identifier: R-RNO-198693.1
Note: members projected from human orthologs

Genes (9):
Akt1 Akt2 Akt3 Foxo1 Foxo3 Foxo4 Foxo6 Nr4a1 Rps6kb2
